Organism: Homo sapiens
Source: Harmonizome dataset DisGeNET Gene-Disease Associations
Set type: disease
Association: gene-disease associations curated from genetic association studies
Measurement: genetic association by data aggregation from genome-wide association and other genetic association studies

Genes (8):
TP53, SMO, CCND1, SPINK1, CTNNB1, CEBPA, CDKN2A, SETD2

Set: High Grade Liver Dysplastic Nodule
Link: https://www.disgenet.org/browser/0/1/0/C3273016
